Relations of Homo sapiens NT5C3B in MSigDB transcription factor motif sets, through Pathway Commons

NT5C3B has its expression controlled by AR; EGR1; HAND1; NRF1; TCF12; ZIC3.